Organism: Danio rerio
Source: FishEnrichr library GO Biological Process GeneRIF Predicted zscore
Set type: genes predicted for the term from their co-expression with genes already linked to it

Genes (73):
- ackr3b (atypical chemokine receptor 3b)
- ajuba (ajuba LIM protein)
- akap12b (A-kinase anchoring protein 12b)
- akt2 (AKT serine/threonine kinase 2)
- alcamb (activated leukocyte cell adhesion molecule b)
- amotl2a (angiomotin like 2a)
- arf1 (ARF GTPase 1)
- boc (BOC cell adhesion associated, oncogene regulated)
- cad (carbamoyl-phosphate synthetase 2, aspartate transcarbamylase, and dihydroorotase)
- carm1 (coactivator associated arginine methyltransferase 1)
- cdon (cell adhesion associated, oncogene regulated)
- cemip2 (cell migration inducing hyaluronidase 2)
- col18a1a (collagen type XVIII alpha 1 chain a)
- col2a1b (collagen, type II, alpha 1b)
- col4a5 (collagen type IV alpha 5 chain)
- col4a6 (collagen, type IV, alpha 6)
- crabp2a (cellular retinoic acid binding protein 2, a)
- ctnna1 (catenin alpha 1)
- dld (deltaD)
- dlx3b (distal-less homeobox 3b)
- dvl2 (dishevelled segment polarity protein 2)
- efnb2b (ephrin B2b)
- elavl1a (ELAV like RNA binding protein 1a)
- ephb4b (eph receptor B4b)
- fbl (fibrillarin rRNA 2'-O-methyltransferase)
- fbn3 (fibrillin 3)
- fgf3 (fibroblast growth factor 3)
- fgfr1a (fibroblast growth factor receptor 1a)
- frem1b (Fras1 related extracellular matrix 1b)
- fzd2 (frizzled class receptor 2)
- fzd7a (frizzled class receptor 7a)
- gli2a (GLI family zinc finger 2a)
- gli2b (GLI family zinc finger 2b)
- gpc4 (glypican 4)
- gspt1l (G1 to S phase transition 1, like)
- hmcn2 (hemicentin 2)
- id1 (inhibitor of DNA binding 1, HLH protein)
- igf2bp1 (insulin like growth factor 2 mRNA binding protein 1)
- inppl1a (inositol polyphosphate phosphatase like 1a)
- ism1 (isthmin 1)
- krt8 (keratin 8)
- lama1 (laminin subunit alpha 1)
- lamb1a (laminin subunit beta 1a)
- net1 (neuroepithelial cell transforming 1)
- nog1 (noggin 1)
- notch3 (notch receptor 3)
- nucleolin (nucleolin multifunctional protein)
- panx1a (pannexin 1a)
- pard6gb (par-6 family cell polarity regulator gamma b)
- pcdh18b (protocadherin 18b)
- pcna (proliferating cell nuclear antigen)
- pes1 (pescadillo ribosomal biogenesis factor 1)
- plod1a (procollagen-lysine, 2-oxoglutarate 5-dioxygenase 1a)
- prpf8 (pre-mRNA processing factor 8)
- rad21a (RAD21 cohesin complex component a)
- rarab (retinoic acid receptor, alpha b)
- ror2 (receptor tyrosine kinase-like orphan receptor 2)
- ryk (receptor like tyrosine kinase)
- sae1 (SUMO1 activating enzyme subunit 1)
- sec31a (SEC31 homolog A, COPII coat complex component)
- serpinh1b (serpin peptidase inhibitor, clade H (heat shock protein 47), member 1b)
- slc16a1b (solute carrier family 16 member 1b)
- smarca4a (SWI/SNF related BAF chromatin remodeling complex subunit ATPase 4a)
- smarcc1a (SWI/SNF related BAF chromatin remodeling complex subunit C1a)
- smo (smoothened, frizzled class receptor)
- snai1a (snail family zinc finger 1a)
- ssrp1a (structure specific recognition protein 1a)
- sulf1 (sulfatase 1)
- vangl2 (VANGL planar cell polarity protein 2)
- wls (Wnt ligand secretion mediator)
- wnt5b (wingless-type MMTV integration site family, member 5b)
- yap1 (Yes1 associated transcriptional regulator)
- ybx1 (Y box binding protein 1)

Gene list: regulation of chondrocyte differentiation (GO:0032330)
